Gene list: INTEGUMENTARY SYSTEM DISEASE
Species: Homo sapiens
Database: Enrichr library Jensen DISEASES Experimental 2025
Set type: genes associated with a disease
Resource: http://diseases.jensenlab.org/

Genes (1460):
PCLO, ACTRT3, SHB, SHC1, SNRPF, CERS2, SPACA4, NPPB, BATF, CSNK1D, CDC42SE1, RIPK4, SMARCAL1, LY6G6F, CENPW, PLEKHA8, PADI6, SLC37A1, MUC21, CTF1, FEN1, TRA2B, LHPP, FIGLA, ABCC8,
IFNA8, COQ10A, GAGE12G, KIF21B, SF1, SON, LRRIQ4, CCDC80, ABHD16A, PTPN22, ULBP1, C1orf141, RHOH, PRM3, AMDHD1, KCNJ11, FOXE3, TM7SF2, NOTCH4, RBM17, LTA, RGS22, CSTA, IL1RAPL1, KPRP,
TMPPE, FAM89B, BCL2L11, SMC2, GGT7, HLA-B, EEPD1, OR5V1, RP1L1, BUB1, HOXD3, MACROD1, HHEX, HUS1B, PRR23B, SELL, BACE2, B3GALT1, TIMP3, FGF17, MED30, ZBED4, H2AC16, TRIM31, MYL6,
DMTN, CCR10, RSPH3, MAL2, PARVB, IFNA5, RPL37A, CLIC4, C19orf38, CCDC88B, TRIM39, ACTL9, STK25, HOXD1, LCE2C, CFHR4, SLC60A2, RPGRIP1L, BCAS4, SETD1A, TSPYL5, BBS12, IQCE, HLA-DOB, KRT71,
REC114, KAT2A, MSH5, PIP5K1C, HSD17B2, CFHR1, RAPGEF1, ZNHIT2, LCE6A, SLC10A6, CYP24A1, UBE2Q1, LIME1, TOB2, HLA-DPB1, TAGAP, RNASEH2C, USP50, NRM, KATNAL1, ATXN2, PDE6A, COPB2, ERBB2, RSRP1,
ASTN2, KANSL1, ABCB1, EIF4E3, FLI1, ATP6V1B1, CUX1, SSPN, LST1, MYOM3, CBFA2T3, ZBTB10, C17orf113, CBFA2T2, ACO2, MAPK12, SPRY1, SCN7A, IL22RA1, HDAC9, DMRT1, PROCR, GAGE1, TBXA2R, C4A,
SAMM50, LGR6, TUBB3, OPHN1, PIM3, PSMA6, DMRTA2, UBD, DDX39B, RSPO2, RASSF10, FRMD4A, ICAM5, OR10A6, TMEM88, SOX6, HOXC11, ADPRH, CAPSL, EGR3, CRELD2, RAB5C, ASCC3, FOXL2, MX1,
IFNA13, DCBLD2, ARHGEF10L, PRPF3, ZPBP2, LRRC75B, CAVIN1, MEMO1, SELENOO, COX6C, RPP21, EDEM2, NECAB3, ZNF107, ZC3H12C, FZD10, SMIM24, SMR3A, SLC35A5, HSPB9, SMARCC2, PNPLA5, SETBP1, EXOC2, CATSPERH,
LRMDA, CIROZ, DNM2, BCKDK, CYTH4, CSNK2B, SGSH, LRRC37A, PRR12, ARHGAP45, ATP6V0A1, NDUFB6, PPP1R11, ATG2A, OSMR, GPANK1, PPP1R12B, FRY, JAZF1, QTRT1, HORMAD1, H2AC17, FAM76B, MYOCD, ZMIZ1,
CIITA, HLA-DPA1, ESR2, COX17, ADAMTS10, FXR2, CFL1, DPEP1, C1QTNF6, BATF2, ERAP1, STX1B, FASLG, CTSG, ZBTB46, FADS1, CFAP100, EEF1E1, BRAT1, RAB5B, CDC37, KCNK4, GLB1, AXDND1, H2BC13,
AFF1, RUNDC3B, STAT3, AKTIP, ESYT1, MIEN1, LCE5A, FBXL19, ELMO1, SLC16A3, MKLN1, CADM3, GSTCD, CLCN6, HOXC4, GMEB2, KIF11, TMC1, PRKAG3, FKBPL, ACOXL, NUP50, H2AC14, RALY, ACAD10,
CRHR1, OR10C1, IL23R, SLC2A4RG, RNF114, SYF2, PPP1R14B, AHR, PRORP, LGI3, DNAJC4, HSD3B7, PARP1, MTAP, TMED1, NPPA, SSTR3, LHX2, ULBP2, RAET1L, IL7R, PAGE2B, HERC2, SLC16A10, GRID2IP,
SFSWAP, EIF2S2, AGK, CARD14, STAM2, CLPTM1L, SULT2B1, CYP21A2, CHMP1A, ROCK2, C11orf65, MIIP, CNPY2, LCE1C, RSPH1, TP53INP2, DHX16, SFTA2, GABPB2, MAP3K11, HR, PABPN1L, RIPOR3, LYSMD3, OAF,
SENP3, SLC6A19, VARS1, HRNR, RNF145, STMN3, MICB, CHMP4B, HOXC6, GPX3, TAS2R38, HLA-A, TERT, SUGCT, SAPCD1, CDC42BPG, NFKBIA, ALKBH5, EFNA4, CFAP36, LY6G5B, GCA, NOSIP, PPARGC1B, ZBTB7B,
SLC35D1, HSPA1L, FLG, GPSM3, KRT75, ZNF668, SPAST, GRIK2, CDCA5, FZR1, GUCY1A1, UMAD1, FBXO43, EIF3E, ALDH2, MTHFR, PA2G4, DOHH, FAR2, SOX15, ANXA6, ATG16L1, RPL18, NELFE, TNFRSF11A,
HOXD13, MPDU1, MRPS21, PARD6G, VKORC1, CTXND2, AGER, INAVA, SNX15, C1orf56, SNTA1, PLIN3, FAF1, SELP, RANBP2, ATF6B, CNN2, CACTIN, DBP, TARDBP, CAST, CTSW, PSORS1C1, PHF5A, SLC29A3,
GTF2H4, MUCL3, PAMR1, E2F6, CNTNAP1, SERPINB6, FGF5, IL12B, IL2RA, ARHGEF38, TRPM7, PDE1C, ZNF316, EZH1, ZGPAT, OR12D2, STN1, OR10A3, CMPK1, CDH3, CTSH, CLEC4F, H4C12, BTNL2, TAP1,
CDKN2B, TG, PTPRR, CCDC69, C6orf136, ZNRD2, DCST2, PPP1R17, PLOD1, IL21, IKZF3, EIF4A3, PACSIN3, C18orf54, GAGE12F, WDR53, ANKRD11, RANGAP1, EMSY, PFDN4, MRPL4, FAM9B, GUCD1, BCL7C, HMG20B,
C2, WARS2, SLC22A31, BRAP, ADGRD1, NQO2, FBXO45, IL1B, ANKRD55, MC1R, WDR64, HOXC12, VEGFB, TICAM1, FKBP2, NABP2, HOXC13, RELCH, CABS1, CNTNAP2, TMEM74, RAG1, MAMSTR, TNFAIP3, ERAP2,
H2AC15, BACH2, ACTR3B, DRAP1, ANAPC1, NAV2, HLA-DQA2, EFNA3, FLII, CCNI2, TRMT10A, CA11, HLA-DMB, FKBP14, MRTFB, TCF7L2, SYVN1, HOXD12, TRMT112, KIAA2013, RAMP3, CD86, HSPA1B, VPS51, SPDYC,
TYRP1, GZMB, GLI2, ARHGEF12, STH, TRPT1, TUBG2, CAMK2G, ZGLP1, PHF20L1, H3C11, MMP24OS, STAT5A, RAPGEF3, LRIG2, AKAP12, CD80, KCNJ1, PSMB9, LCE3A, APEX2, LY6G6D, LY6G6C, BAD, FAM162A,
TYR, UBLCP1, NCOA6, LAMC2, SH3PXD2A, SPATA33, MAPKAPK5, MRPS22, TANGO6, DLG1, DMRTA1, TSGA10IP, XPO7, UBASH3A, ADO, GREM1, PCSK1, LYRM4, CCDC85B, CHN2, RAD51B, NEUROD6, PRR5L, FOXP1, SPRED2,
IFNAR1, MAGI3, COG6, TRPS1, RBM12, SULT4A1, DUSP16, ZNRF3, TMPRSS6, THNSL2, FAP, PXMP4, TIGAR, DDX6, SPATA2L, C4orf17, DKK2, KRT73, UNC5B, SLC9C1, TIMM29, ICOS, MLX, HOXD8, GABBR1,
SRM, EDNRA, SNX13, MIP, MDC1, GSS, PBXIP1, NUCB2, NLRP10, PODXL, DNAH2, MUC22, STARD6, CHD3, NPM2, IFNA1, CDYL, NEDD4, STAT5B, IL13, H2BC15, TNFRSF6B, DCST1, CCR4, TRABD,
EHMT2, RAB3IL1, CHST12, TGM3, HOXC10, GART, ALK, COMMD9, RPS26, PDE4A, HOXC8, ACSF3, NFS1, YIPF2, UBE2L3, ICAM4, CWF19L1, GZMH, B3GNT2, HOXD11, CELF2, CDCA7L, LYRM9, PRR23A, TSKS,
IL5, NOX4, KANK1, DENND11, RASGRF1, EFHC1, TRPA1, MCCD1, ALX4, H4C13, SLC6A3, FUT1, ADM5, BMP3, TLCD5, TNFRSF10C, PAGE2, STX4, MITF, RIMBP3C, FUT2, SLC22A5, SMCP, LCE3B, MPHOSPH6,
ADPGK, SIRAL2, DTNB, CDK5RAP1, FASN, PRUNE1, H2AC13, ACSS2, EHD1, LFNG, TNFSF11, BPIFB2, ATM, CRTAP, BLOC1S2, GPR183, IFNLR1, UPK2, DGKA, TRAM2, STRADB, KRT74, AAR2, CDKN2A, SHBG,
KCNH7, IL23A, PBX2, RUNX1, LCE2A, SLC9A8, TRAF3IP2, HLA-DRA, CASP10, PLCL2, CFAP299, HLA-DQB2, UGT3A1, EVX2, SLC22A4, CUX2, FAM177A1, SEC24C, TNP2, XCL1, AR, SPAG4, SNRPD3, GAGE12H, CCHCR1,
IL15RA, FEV, JDP2, SLC30A8, SMCO1, MLLT11, KAT5, GRIFIN, HLA-DOA, FAM3B, FDCSP, ITPR2, MSI2, LRRC34, PSMC3IP, FST, CNTN5, PAN2, PRR27, GOLGA8F, UBASH3B, MFN2, HDAC10, TMPRSS3, APOLD1,
ALAS2, GHDC, BPIFA2, PARD6B, RERE, PUS10, VAX2, WEE2, CLEC5A, OR2Z1, ZNF385C, BHLHE41, SLC16A8, CDK2, NFKBIZ, IRF1, LLGL1, GRHL3, CTLA4, ADAMTS18, ABL2, RAMP2, DUSP22, CLIP4, EXOC6,
RXFP3, FOXD2, PPP2R3C, PAPOLG, LYPLAL1, NEU1, GPHA2, ZNF680, IL18RAP, E2F1, PFKFB3, FOSL1, SDK1, FOXQ1, IRF4, ANKRD52, SLC6A18, ALG12, CS, ZFP57, NDST2, RTKN2, KRT72, KRT6B, FGF21,
TVP23A, PMVK, CDH1, LARGE1, RUNX3, EMC2, TSBP1, EPB41L1, AGR3, ARRDC5, LCE4A, CIB1, PLCB3, TTLL8, RAPGEF5, FMN1, PAQR8, OVOL1, DLC1, CTSK, FIBP, EIF3F, OSTM1, DENND6B, AMACR,
HSPA1A, P4HA2, LNPEP, ZFP36L1, MUS81, XDH, POMT1, CLEC16A, ST3GAL1, PRRG2, SPATA2, ARNT, POLI, CHCHD1, LAMC1, MYEOV, CAPN1, H2BC14, EIF4A1, MFSD12, PRAG1, NAA38, SLC45A1, FAM53B, ICAM3,
FOXL2NB, MAS1L, PMEL, STXBP6, PPIL2, RRAS, RPL41, PLIN2, TSPAN8, KRT6A, PRDM1, LCE1E, NEK6, POT1, MTTP, DDX47, PNPT1, GAA, DONSON, CATSPERZ, IKZF1, DIP2B, SELE, PPP2R5B, IKZF4,
RAN, GRB7, YPEL1, TYK2, APOF, LY6G5C, TEF, PICK1, C1orf167, BCL9L, PAGE1, ATP11A, C22orf31, BRD2, KIAA0930, CHRNA9, REEP4, PPT2, STK35, PPIF, RRAGB, ADGRV1, CLNK, HOXC5, SLC9A4,
EEF1AKMT2, SPG7, PROX1, EDAR, RCC2, NRROS, TMCC2, ADNP2, IL17REL, P3H2, KLF15, ZXDA, CKAP2L, PHF20, MAP1LC3A, CFB, PKD2L1, RRAGA, RPP40, LCE1F, BRCA2, TMEM106C, LTO1, PLA1A, KPNA1,
MYL6B, SUN5, KREMEN1, WDR5B, SEPTIN2, HELZ2, GPR137, IFNA6, UHRF1, YDJC, IZUMO1, AIM2, ORAI3, C4orf36, BBS7, SUOX, SUPT3H, IL6R, SIM1, EXOSC10, KAT8, CASP7, RPS6KA4, C6orf47, ZDHHC4,
POLR2E, MYRF, CRNN, CKS1B, OR2H2, SUCNR1, CPT1C, FAM151B, TIMMDC1, OR2H1, SLC1A2, INPP5D, C1QTNF3, TMEM184B, IFI16, TUBG1, MYO15A, SLC26A11, TIMELESS, NPAT, MGAM, PYHIN1, MAP3K1, ZAR1L, TZMP1,
FBH1, PRDM7, LCE1D, ST3GAL6, BCAS1, MOG, BOK, TAP2, ZNF778, SPHK2, RHOBTB2, PYGO2, PLAU, MORF4L1, LRRC37A2, GDF5, RASIP1, SLC39A5, ZSWIM8, PPP6R2, HLA-DRB5, HAUS6, LCE1B, CEP250, SERPINB9,
RNF5, WDFY4, TNFRSF10B, H1-5, LCE1A, RAVER1, FLG2, GPR37, PRTG, ZNF853, ZFYVE16, REL, CPVL, CARD11, LCE3C, TP63, LRRC31, ZPBP, TRIM32, TFF1, BIN3, NAALADL1, IL2RB, MMP24, DCLRE1B,
TRAF6, PLEKHS1, FLAD1, SEMA6A, HAL, ROMO1, AIF1, ITPRID1, CTSS, COL11A2, WRAP53, HLA-DQA1, EFCAB8, BAIAP2L2, LRRC32, IL33R, ATG5, NCR3LG1, SEPTIN8, RBBP5, RNF41, ZNF365, IL18R1, RPTN, TMEM50B,
TWIST2, PINX1, FTO, PRM1, SLK, PLEKHH3, LTB, DHX58, RPRD2, RNF39, NRAP, EXO1, ABCB4, GID4, HACE1, ARL17B, NFIC, EGFL8, STIP1, MEN1, CEP19, TNXB, CA14, PSMB7, RAC2,
ZNF12, ETS1, ZCCHC24, IRF3, TGM6, ALDH1L1, CACNB4, HEBP1, RSBN1, PIGU, OR9A4, LCE2D, TCF19, MAFF, RMDN2, POU2F3, CCR6, RPA3, HCRT, ZBTB12, PPP4R3B, TOPORS, GAGE12D, SRP54, XCL2,
DNAJC28, ITSN1, HOXD10, CCND2, SLC48A1, SETDB1, BPTF, CSN3, FOXD3, SAC3D1, KRT5, ZNF646, DEF8, PRDX5, IDH2, CRYBA2, GAGE12E, PRRT1B, GDPGP1, RNASET2, PRPF18, FDX2, SOX7, ERLIN1, PEBP4,
CCDC57, TMPRSS2, ZXDC, USP8, DEXI, ADAMTS12, ULBP3, N4BP2L2, DDR1, IQUB, TTYH3, COMMD10, AGPAT1, STX2, DRG2, CRYZL1, APH1A, MYH7B, EFNB3, WIPF3, COL17A1, GRM5, SLC6A15, LRP4, MINDY1,
LCE3D, HCN4, SCAF1, PDLIM4, FGF23, BPIFB6, CD200, PRRT1, BAG6, FNDC1, RELA, MAPT, NTN5, ODAM, RBM39, FEM1A, MAPK11, TNPO1, ADORA2A, SERPINB1, KLF8, UBE2T, CDH15, NUDT18, POU5F1,
DDB2, TNF, COBLL1, PRDM8, IL37, TIMP4, CCDC38, DDAH2, IL4, NUAK2, AGTRAP, PRSS53, SH2B3, TRMT11, DRC4, PRR23C, CFHR2, FADS3, GAGE12C, UCK1, SHE, SYN3, VPS9D1, PHC3, EFEMP2,
GREB1, XRCC2, PNPLA3, IER3, SLC14A2, PRRC2A, DSTYK, UPK3A, IFIH1, TRPC3, ZNF276, MAP2K4, CFLAR, CIART, ZNF341, ZC3H10, CCNA2, IL1A, CYP27A1, MELTF, RAB3GAP2, CDK10, H3C12, DPY30, LCE3E,
JPT2, ERBB3, BPIFB3, ABCA7, BMP1, POGLUT1, GRB14, RSPO3, CCDC138, RDX, TP53, H2BC17, TFF2, CARM1, FANCA, IL2, TMPRSS12, UPB1, SART1, GORAB, BNIPL, FGF10, CXCR5, SEC62, SNAI1,
C6orf15, PRMT1, SAXO1, AP5B1, TRPC4AP, POFUT4, LTBP3, BCAT2, STK11, CCDC71L, MAP4K2, ANP32E, TUBB, HOXD4, DUS1L, SOWAHA, GOLPH3L, SPEF2, THADA, CLIC1, CASR, BNC2, TNS3, LRRC18, MRPL49,
FARP2, PLXNB2, FAU, XIRP2, PPP1R18, UBAC2, HIPK1, GPR25, SLC35B3, ARFGAP2, SLC44A4, RAD50, SOAT1, VARS2, MAJIN, OLFML3, CDKAL1, HOXC9, MPIG6B, ARID5B, FYN, NUDT6, LGR5, GPR18, ZNF652,
SFTPC, F5, HDAC7, MYL10, PTPN1, FERMT3, KCNH4, SBNO2, LURAP1L, PPP3CA, HOXD9, EBF1, KDM6B, LCE2B, WNT6, AP4B1, GLI3, VWA7, GIPC3, RNF213, RASGRP2, ADH7, NUDT22, BCL2L12, SDF2L1,
ASIP, LENEP, TCF25, ESRRA, SYNE2, BTLA, SACK1E, TMEM258, SYN2, UBE2E2, PTPRC, SEC63, MX2, CYP1B1, KRT6C, ATP1B2, CD207, PHTF1, C8orf74, TMEM259, MCF2L, CPNE1, ICAM1, COLEC10, CHUK,
RPL13, PGAP3, NMNAT2, CAMSAP2, TNIP1, PYM1, HLA-G, CDH23, GAGE2A, ZFPL1, CFHR5, PEX13, MED13L, NCR3, IGF2BP2, TBX15, ILF3, LTA4H, DBNDD1, HLA-F, IFNGR2, CD44, CD68, NR1H3, IL12RB2,
C4B, BECN2, MASP2, LSM2, SIPA1, GPRC5D, NGRN, SACK1C, CDK5R2, PRRX1, TEX261, PADI4, CDC5L, EHBP1L1, CCDC91, INTS12, RETREG3, RMI2, FADS2, RPS6KA2, POGLUT3, SPECC1L, APOM, CCND1, NFKBIL1,
SRD5A2, C11orf68, AKAP1, TM9SF2, PCNX3, KLHL9, POPDC2, CCDC116, EXOSC9, ARL2, BPIFB4, EGR2, FLACC1, SNX32, CRCT1, ANXA9, GPRC5A, SLC44A2, PIGX, SPPL2C, GPR160, KIF3A, SEMA4B, ADAM15, ARFRP1,
HLA-C, ATF1, PLA2G6, CASP8, REV3L, MAPK8IP3, CYB5D1, SLC9A2, FLOT1, MBD2, WNT10A, STAT2, PRM2, GRIN3B, FCHO2, ATP6V1G2, TRAK2, NXPE3, IFT140, N4BP2L1, TUBGCP6, KCNK7, PIK3R1, BEST1, ATG3,
SAT2, PSMB8, TDRD10, OR11A1, SCYL1, H3C10, PSORS1C2, BBS4, CRAMP1, RTEL1, SPIRE2, MYNN, PHETA1, BORCS5, TNFRSF8, OCA2, SOCS1, H4C11, TUB, SLC45A2, BCL2L15, HLA-DRB1, CPNE7, GPX4, LPP,
SCRN1, EIF6, IFNA2, NOS2, ACO1, RHOU, UQCC1, PYGM, SCD, C1orf54
